GO term: carboxylic acid transmembrane transport
Species: Canis lupus familiaris
Database: Gene Ontology annotations
Description: The process in which carboxylic acid is transported across a membrane.
Identifier: GO:1905039
Parent terms: is a carboxylic acid transport; is a transmembrane transport
Child terms with annotated genes: uronic acid transmembrane transport (1); UDP-glucuronate transmembrane transport (2); aspartate transmembrane transport (17); creatine transmembrane transport (3); L-ascorbic acid transmembrane transport (1); pantothenate transmembrane transport (1); proline transmembrane transport (7); tricarboxylic acid transmembrane transport (2); lactate transmembrane transport (6); aldonate transmembrane transport (1); D-alanine transmembrane transport (1); D-serine transmembrane transport (1); succinate transmembrane transport (4); malate transmembrane transport (3); phosphoenolpyruvate transmembrane transport (1); serine import across plasma membrane (1); folate transmembrane transport (3); serine import into mitochondrion (3); 5-aminolevulinic acid import across plasma membrane (1); pyruvate transmembrane transport (4); fatty acid transmembrane transport (8); oxaloacetate(2-) transmembrane transport (2); L-alpha-amino acid transmembrane transport (60); glycine import across plasma membrane (4); glycine import into mitochondrion (1); mitochondrial alpha-ketoglutarate transmembrane transport (1)
Aspect: biological process
Evidence codes: IBA biological aspect of ancestor; IEA electronic annotation

Genes annotated directly (3):
- SLC16A14 (solute carrier family 16 member 14): involved in, IBA
- SLC16A4 (solute carrier family 16 member 4): involved in, IBA
- SLC16A9 (solute carrier family 16 member 9): involved in, IBA

Genes annotated directly: involved in, IEA (4):
ABCB1, SLC26A7, SLC6A15, ABCC1

Further genes annotated to more specific terms (104):
A0A8I3NC10 A0A8I3P3R2 ABCC5 ABCD1 ABCD2 ABCD3 ABCD4 CD36 CLN3 CPT1B LOC100683471 LOC100686848 LOC119866851 LOC119869278 LOC482987 LRRC8A LRRC8D LRRC8E MFSD12 MPC1 MPC2 SFXN1 SFXN2 SFXN3 SLC13A2
SLC13A3 SLC13A5 SLC15A4 SLC16A12 SLC16A3 SLC16A7 SLC17A5 SLC17A6 SLC17A7 SLC17A8 SLC19A1 SLC1A1 SLC1A2 SLC1A3 SLC1A4 SLC1A5 SLC1A6 SLC1A7 SLC22A2 SLC23A1 SLC25A1 SLC25A10 SLC25A11 SLC25A12 SLC25A13
SLC25A15 SLC25A18 SLC25A2 SLC25A21 SLC25A22 SLC25A26 SLC25A29 SLC25A35 SLC25A38 SLC32A1 SLC35D1 SLC35D2 SLC36A1 SLC36A2 SLC36A4 SLC38A1 SLC38A10 SLC38A11 SLC38A2 SLC38A3 SLC38A4 SLC38A5 SLC38A6 SLC38A7 SLC38A8
SLC38A9 SLC3A1 SLC3A2 SLC43A1 SLC43A2 SLC46A1 SLC47A1 SLC5A12 SLC5A6 SLC5A8 SLC66A1 SLC6A14 SLC6A20 SLC6A5 SLC6A7 SLC6A8 SLC7A1 SLC7A10 SLC7A11 SLC7A2 SLC7A5 SLC7A6 SLC7A7 SLC7A8 SLC7A9
TSPO2 TTYH2 TTYH3 UCP2
